Transcription factor: PBX3 (PBX homeobox 3)
Organism: Homo sapiens
Source: UniBind robust binding sites (part 1 of 4)
Method: ChIP-seq peaks with a well-placed motif match, within 1000 bases of a transcription start site; from most of the collection's experiments

Genes with a site, most supported first (10074):
ISG15, HES4, MRPL20-AS1, KCNAB2, NPHP4, CAMTA1, ENSG00000237436, ENO1, ENO1-AS1, KIF1B, SRM, MTOR, MTHFR, CLCN6, RNU5E-1, AL021155.5, MIIP, DHRS3, ENSG00000288927, RNU1-1, AL137802.2, RNU1-2, PADI2, USP48, LUZP1,
ENSG00000289014, HNRNPR, ZNF436, ZNF436-AS1, LYPLA2, GALE, HMGCL, STPG1, NIPAL3, RUNX3, RHCE, MACO1, STMN1, MIR3917, ENSG00000289452, GPN2, NUDC, TENT5B, SLC9A1, WASF2, PPP1R8, ENSG00000286433, SNHG12, SNORA16A, TAF12,
ENSG00000229388, YTHDF2, ENSG00000289291, EPB41, SRSF4, PEF1, ENSG00000235790, AC114488.3, TXLNA, BSDC1, AGO3, TRAPPC3, MAP7D1, MEAF6, INPP5B, POU3F1, MIR3659HG, CAP1, NFYC, CTPS1, HIVEP3, YBX1, ENSG00000285728, KDM4A, ENSG00000284989,
DMAP1, TMEM53, ARMH1, RNU5F-1, RPS8, SNORD46, AL592166.1, SNORD55, PLK3, EIF2B3, TOE1, MUTYH, PRDX1, DMBX1, STIL, EPS15, OSBPL9, MRPL37, CYB5R5, LOC101926907, HOOK1, NFIA, USP1, PGM1, SERBP1,
DNAJB4, AC103591.3, DNAI3, LMO4, GCLM, WDR47, AL356488.2, SCARNA2, RBM15, RBM15-AS1, ST7L, SLC16A1, ENSG00000226419, LRIG2, LRIG2-DT, MAGI3, TRIM45, LIX1L, LOC124904613, RNVU1-27, ENSG00000286185, NOTCH2NLC, H2BC21, BOLA1, H2AC20,
ANP32E, RNU2-17P, FALEC, ENSG00000203804, MCL1, ENSA, LOC112268239, GOLPH3L, GABPB2, CDC42SE1, PSMD4, MRPL9, OAZ3, TDRKH, TDRKH-AS1, S100A16, INTS3, GATAD2B, LOC101928059, DENND4B, ENSG00000289935, CRTC2, SLC39A1, FLAD1, SLC50A1,
THBS3-AS1, MIR92B, GBA1, RIT1, LMNA, PMF1, PMF1-BGLAP, TSACC, CCT3, MEF2D, ENSG00000289593, HDGF, PIGM, F11R, DEDD, PPOX, ENSG00000290115, TOMM40L, PCP4L1, DUSP12, ATF6, ATF6-DT, UAP1, ENSG00000259788, PBX1,
MPZL1, SCYL3, IER5, ENSG00000289589, SMG7, SMG7-AS1, IVNS1ABP, ASPM, NEK7, ZNF281, IPO9, IPO9-AS1, ENSG00000228288, AC098934.4, KLHL12, PPP1R15B, ENSG00000288934, SLC41A1, ENSG00000286619, RNU5A-8P, LINC02608, PPP2R5A, RRP15, LYPLAL1, LYPLAL1-DT,
DUSP10, MIA3, TP53BP2, ENSG00000288999, DEGS1, WDR26, AC099066.1, H3-3A, ENSG00000272562, ZNF678, C1orf35, GUK1, IBA57, GALNT2, ENSG00000289377, LINC01348, MTR, ZNF695, ZNF670-ZNF695, ZNF670, ZNF669, ENSG00000286747, ENSG00000290683, ZNF672, WDR37,
IDI1, GDI2, AL596094.1, FBH1, ANKRD16, UPF2, CDC123, NUDT5, OPTN, CCDC3, ENSG00000289266, PRPF18, ARL5B, DNAJC1, GPR158, MASTL, YME1L1, ACBD5, BAMBI, ITGB1, ITGB1-DT, CREM, AL392046.1, BMS1, HNRNPF,
ZNF32, DEPP1, MARCHF8, ADO, CTNNA3, HNRNPH3, PBLD, TSPAN15, TYSND1, PALD1, MCU, P4HA1, ECD, FAM149B1, VCL, ADK, KAT6B, VDAC2, POLR3A, RPS24, AC012560.1, WAPL, WAPL-DT, ENSG00000271880, ENSG00000272734,
AL136982.7, FGFBP3, FGFBP3-AS1, KIF11, CEP55, NOC3L, TM9SF3, LCOR, ARHGAP19, ARHGAP19-SLIT1, RRP12, PGAM1, MMS19, UBTD1, SLC25A28, ENSG00000260475, SFXN3, PDZD7, NPM3, LDB1, GBF1, ACTR1A, SUFU, CNNM2, LOC107984265,
SFR1, XPNPEP1, DUSP5, SHOC2, BBIP1, TCF7L2, CCDC186, MIR2110, MCMBP, CHST15, OAT, C10orf143, INPP5A, BET1L, RIC8A, PHRF1, POLR2L, TSPAN4, TOLLIP, TOLLIP-DT, TSSC4, NAP1L4, ZNF195, NUP98, PGAP2,
RRM1, SMPD1, RPL27A, ZNF143, ZNF143-AS1, LINC02709, CTR9, EIF4G2, LOC101928053, LOC124902629, ENSG00000289919, BTBD10, FAR1, ENSG00000254791, CYP2R1, ZDHHC13, TCP11L1, HIPK3, CAPRIN1, LOC101929918, ABTB2, API5, PRDM11, PHF21A, SSRP1,
LPXN, ZFP91, ENSG00000255073, GLYATL1-AS1, DTX4, ENSG00000256196, TMEM138, CYB561A3, FADS2, FADS1, INCENP, AP002793.1, BSCL2, TTC9C, ZBTB3, WDR74, RNU2-2, SLC3A2, COX8A, ENSG00000256100, PPP1R14B, PPP1R14B-AS1, BAD, GPR137, MIR7155,
NRXN2, EHD1, SYVN1, SLC25A45, ENSG00000290057, NEAT1, ENSG00000278144, ENSG00000278050, MALAT1, MASCRNA, PCNX3, KAT5, CFL1, CCDC85B, GAL3ST3, PACS1, AP006287.2, YIF1A, RIN1, PC, POLD4, AP003419.2, RPS6KB2, TMEM134, PITPNM1,
CDK2AP2, ENSG00000289343, NDUFS8, GLTC1, CHKA, ENSG00000255236, KMT5B, PPP6R3, DHCR7, DHCR7-DT, ANAPC15, ENSG00000256007, ARHGEF17, MRPL48, UCP2, AP003717.4, UVRAG, ENSG00000255507, THAP12, GVQW3, PRCP, DDIAS, RAB30, RAB30-DT, PCF11,
DLG2, TMEM126B, MSANTD4, SLC35F2, RAB39A, NCAM1, USP28, PAFAH1B2, ENSG00000254678, SIDT2, HINFP, GRAMD1B, VWA5A, TMEM218, ENSG00000289631, PKNOX2, PKNOX2-DT, ENSG00000149557, STT3A, PRDM10, PRDM10-DT, VPS26B, NCAPD3, KDM5A, CCDC77,
ITFG2, ITFG2-AS1, ENSG00000258325, TEX52, LOC124902860, TIGAR, NCAPD2, MRPL51, GAPDH, ENSG00000269968, ING4, AC125494.1, ZNF384, ENSG00000289303, CDCA3, USP5, C12orf57, RNU7-1, PEX5, LRP6, BORCS5, LOH12CR2, CDKN1B, APOLD1, EMP1,
H4C16, WBP11, C12orf60, EPS8, STRAP, RECQL, GOLT1B, ENSG00000250166, C2CD5, AC087239.1, ENSG00000289928, PPFIBP1, CCDC91, AC022364.1, RESF1, ENSG00000255760, SENP1, PFKM, KANSL2, RND1, AC011603.3, ENSG00000258017, TUBA1B, PRPF40B, FMNL3,
BCDIN3D, ATF1, NR4A1, ESPL1, SP1, PRR13, ENSG00000257379, CBX5, HNRNPA1, ENSG00000289154, COPZ1, ENSG00000289854, CD63, CD63-AS1, MYL6, STAT2, NEMP1, STAT6, R3HDM2, DDIT3, LOC128125814, MBD6, TSPAN31, GIHCG, TBK1,
AC135279.4, LEMD3, AC026124.2, SAXO6, MDM2, ATXN7L3B, NAP1L1, E2F7, METTL25, CCDC59, ATP2B1, ATP2B1-AS1, EEA1, NDUFA12, NEDD1, LINC02453, TMPO, TMPO-AS1, GAS2L3, C12orf42, HSP90B1, TTC41P, MIR3652, CORO1C, ALKBH2,
MVK, MMAB, ATP2A2, TRAFD1, DRC10, TPCN1, KSR2, PEBP1, CIT, RPLP0, PXN-AS1, RNU4-2, RNU4-1, SIRT4, COQ5, SPPL3, ENSG00000286493, ANAPC5, RHOF, PSMD9, ENSG00000256950, AC069503.4, LINC02985, DIABLO, RSRC2,
KNTC1, MPHOSPH9, MTRFR, TMED2, ENSG00000247373, GTF2H3, EIF2B1, DHX37, STX2, ENSG00000256151, PXMP2, POLE, ENSG00000256632, CHFR, ENSG00000236617, MPHOSPH8, ZMYM5, AL355001.2, ZMYM2, EEF1AKMT1, RNF6, AL138966.2, WASF3, MTIF3, ENSG00000289827,
LNX2, ENSG00000186184, SLC46A3, HMGB1, ENSG00000226519, SMIM2-AS1, NUFIP1, GPALPP1, TPT1, ENSG00000170919, AL138963.4, CAB39L, SETDB2, INTS6-AS1, ATP7B, ALG11, DIAPH3, TDRD3, KLF5, MIR17HG, GPR180, AL442067.3, RAP2A, TMTC4, ENSG00000289594,
NAXD, NAXD-AS1, ING1, PRECSIT, PIP4P1, LOC101929718, ZNF219, HNRNPC, CHD8, ENSG00000256221, LRP10, ENSG00000280129, HOMEZ, PABPN1, NGDN, NRL, DCAF11, EMC9, TINF2, ENSG00000289979, RABGGTA, AL096870.6, AL096870.8, EGLN3, SPTSSA,
MBIP, AL132857.1, PAX9, PNN, PNN-AS1, FKBP3, TXNDC16, GPR137C, FERMT2, AL352979.4, AL163953.1, CDKN3, CGRRF1, DLGAP5, ARID4A, PSMA3-AS1, TIMM9, KIAA0586, SIX1, MNAT1, HIF1A, ENSG00000258777, PPP2R5E, ENSG00000261242, ESR2,
AL161756.1, MTHFD1, ENSG00000234911, ZBTB25, ZBTB1, FUT8, ENSG00000276116, ATP6V1D, EIF2S1, AL133313.1, ZFP36L1, SRSF5, SMOC1, ENSG00000133961, RIOX1, MIDEAS, ZNF410, EIF2B2, ACYP1, NEK9, AL049780.2, TTLL5, ERG28, GALC, ENSG00000283627,
RPS6KA5, LYSET, MOAP1, ENSG00000259066, UBR7, GON7, OTUB2, GLRX5, SNHG10, YY1, ENSG00000258982, DYNC1H1, ZNF839, EIF5, ENSG00000291313, MARK3, ZFYVE21, XRCC3, AL583722.2, ENSG00000279140, JAG2, TEDC1, AVEN, MEIS2, AC078909.1,
ENSG00000288808, IVD, DLL4, OIP5-AS1, EHD4, TP53BP1, FRMD5, SLC28A2-AS1, AC051619.11, AFG2B, CEP152, ENSG00000259700, GALK2, COPS2, ENSG00000259467, DTWD1, FAM227B, POLR2M, GTF2A2, LACTB, AC007950.2, USP3-AS1, PCLAF, ENSG00000259316, PDCD7,
RNU5A-1, DENND4A, SMAD3, AAGAB, IQCH, ANP32A, GLCE, RPLP1, ARID3B, ULK3, SIN3A, HYKK, WHAMM, ENSG00000176700, ENSG00000291159, KLHL25, MRPS11, MRPL46, ISG20, RHCG, TICRR, ZNF774, UNC45A, RCCD1, ENSG00000258384,
ENSG00000272888, ENSG00000288872, CHD2, TTC23, CHSY1, TM2D3, ENSG00000289028, POLR3K, SNRNP25, MRPL28, HAGHL, UNKL, JPT2, MAPK8IP3, NME3, MRPS34, EME2, SPSB3, TRAF7, SNORD60, SNHG19, ENSG00000281010, E4F1, ENSG00000260874, MIR3178,
LOC101929566, ENSG00000289222, KREMEN2, ENSG00000289281, LINC00921, ENSG00000290183, NUDT16L1, ROGDI, UBN1, CARHSP1, HAPSTR1, NUBP1, ENSG00000289073, RMI2, LOC105371083, ZC3H7A, AC010654.1, BFAR, COQ7, COQ7-DT, VPS35L, KNOP1, IQCK, THUMPD1, PLK1,
NSMCE1, NSMCE1-DT, KATNIP, GTF3C1, AC009133.4, PAGR1, HIRIP3, INO80E, ALDOA, AC093512.1, TBC1D10B, SEPHS2, PHKG2, KAT8, AC135050.5, VPS35, ORC6, CYLD, CYLD-AS1, MIR3181, AC026461.3, CCDC102A, ADGRG1, KATNB1, ENSG00000288753,
KIFC3, CNOT1, TRADD, MATCAP1, CTCF, LOC100505942, PSKH1, ENSG00000261884, SNTB2, NQO1, NQO1-DT, AARS1, DDX19B, AC012184.1, ATXN1L, ZFHX3-AS1, LINC01572, TMEM170A, ENSG00000261717, MON1B, MAF, ADAD2, KIAA0513, ENSG00000289551, GSE1,
C16orf95, C16orf95-DT, MAP1LC3B, ZCCHC14, ZCCHC14-DT, RNF166, CTU2, CDH15, ZNF778, ZNF778-DT, ANKRD11, ENSG00000197912, PRDM7, GLOD4, MRM3, TIMM22, PITPNA, MIR22HG, WDR81, ENSG00000272911, CTNS, SHPK, ENSG00000262304, CAMKK1, ZZEF1,
CYB5D2, MINK1, SPAG7, AC004771.4, ZFP3, ZFP3-DT, DERL2, MIS12, DLG4, PHF23, EIF5A, MPDU1, MPDU1-AS1, WRAP53, TP53, DNAH2, CYB5D1, NAA38, SNORD118, RANGRF, ELAC2, TTC19, ZSWIM7, UBB, COPS3,
DRC3, TOM1L2, ATPAF2, GID4, ALKBH5, ALDH3A2, Y_RNA, USP22, DHRS7B, MAP2K3, LINC03146, TLCD1, NUFIP2, CRLF3, RHOT1, LNCMB1, RFFL, PEX12, TAF15, AC015849.2, LASP1, ENSG00000280177, FBXL20, AC005288.1, WIPF2,
CDC6, TOP2A, EIF1, JUP, NKIRAS2, RAB5C, ENSG00000267261, ENSG00000267658, STAT3, TUBG1, RETREG3, PSME3, BRCA1, NBR1, ENSG00000267002, ATXN7L3, ATXN7L3-AS1, UBTF, AC003102.1, ENSG00000288877, NMT1, DCAKD, HEXIM1, AC142472.1, ENSG00000262879,
KPNB1, KPNB1-DT, SP2, ENSG00000264920, ENSG00000263798, NFE2L1, NFE2L1-DT, SNX11, FAM117A, KAT7, PDK2, CACNA1G, MTMR4, ENSG00000289147, PRR11, SKA2, SMG8, BCAS3, DCAF7, ENSG00000288894, MAP3K3, SNORD104, SNHG25, SNORA50C, ENSG00000281311,
PRKCA, PSMD12, NOL11, ENSG00000237854, LOC124904048, ENSG00000291214, ABCA5, ENSG00000227036, SLC39A11, MRPS7, GGA3, SLC25A19, GRB2, ENSG00000265342, CASKIN2, TSEN54, GALK1, H3-3B, UNK, MIR4738, WBP2, ACOX1, TEN1, TEN1-CDK3, UBALD2,
LOC105274304, MFSD11, SRSF2, MIR636, SYNGR2, ENSG00000267737, CBX8, SLC38A10, BAHCC1, ACTG1, AC139149.1, SLC25A10, ARHGDIA, ASPSCR1, LRRC45, CENPX, AC132872.1, NARF, NARF-AS2, FOXK2, USP14, ENSG00000176912, TGIF1, ENSG00000262001, GNAL,
AP005137.2, ESCO1, SNRPD1, ZNF397, PIK3C3, EPG5, KATNAL2, SMAD2, RELCH, PIGN, AC064801.1, RTTN, LOC105372180, CYB5A, ZNF236, ZNF236-DT, ADNP2, BSG, ENSG00000267751, ABCA7, ENSG00000279753, MIDN, CIRBP, FAM174C, PLK5,
AC027307.1, MBD3, AC012615.1, IZUMO4, MOB3A, AP3D1, SLC39A3, ENSG00000267001, ZNF555, TLE6, MFSD12, AC005786.2, CREB3L3, SH3GL1, CHAF1A, DPP9, PLIN3, KDM4B, MLLT1, KHSRP, TRIP10, GPR108, MIR6791, XAB2, PET100,
ENSG00000268400, CD320, KANK3, RAB11B, MIR4999, RAB11B-AS1, MARCHF2, TYK2, PDE4A, DNM2, MIR638, TMED1, C19orf38, SPC24, SWSAP1, AC024575.1, ZNF627, ZNF833P, ZNF823, ZNF44, ZNF799, ENSG00000268744, ZNF443, ENSG00000268870, ENSG00000196826,
ENSG00000230310, ZNF564, WDR83OS, ENSG00000269590, FBXW9, GET3, RAD23A, TRMT1, IER2, YJU2B, ZSWIM4, DCAF15, PRKACA, ASF1B, ADGRL1-AS1, GIPC1, DNAJB1, TECR, MIR639, NDUFB7, TPM4, ENSG00000279198, DDA1, GTPBP3, RPL18A,
RAB3A, AC005759.1, UPF1, SUGP2, ARMC6, SLC25A42, TMEM161A, GATAD2A, ZNF101, ZNF14, ZNF430, ZNF714, ZNF431, ZNF724, ZNF675, ZNF726, POP4, DPY19L3, DPY19L3-DT, NUDT19, ENSG00000267475, ENSG00000289378, GPI, USF2, TMEM147,
TMEM147-AS1, RBM42, LIN37, HSPB6, PROSER3, SDHAF1, POLR2I, ENSG00000279504, ZNF790-AS1, ZNF875, ZNF540, ZNF571, YIF1B, PSMD8, SIRT2, NFKBIB, SARS2, MRPS12, FBXO17, GMFG, PAF1, MED29, ZFP36, PLEKHG2, SUPT5H,
PLD3, C19orf47, LTBP4, COQ8B, ITPKC, SNRPA, ACTMAP, RAB4B, ENSG00000171570, EGLN2, AXL, CCDC97, LOC105372401, TMEM91, B9D2, ATP1A3, ENSG00000285505, ZNF574, ENSG00000289115, ERF, ENSG00000268643, CIC, ENSG00000213904, ZNF576, IRGQ,
SRRM5, TOMM40, ENSG00000267282, APOE, ZNF296, ENSG00000267348, ERCC2, ERCC1, OPA3, ENSG00000279407, DMWD, CCDC61, PPP5C, CALM3, PPP5D1P, PRKD2, SLC1A5, AC008622.2, TMEM160, ZC3H4, SELENOW, DBP, PPP1R15A, BAX, GYS1,
RUVBL2, SAXO3, PPFIA3, C19orf73, PIH1D1, RPL13A, RPS11, PRMT1, ADM5, AP2A1, LOC105372435, IL4I1, ATF5, NUP62, C19orf48P, ENSG00000267905, ENSG00000268889, PRPF31, TFPT, LENG1, ENSG00000224579, LENG9, EPS8L1, ENSG00000267110, HSPBP1,
AC020922.4, UBE2S, ISOC2, ZNF865, ZNF416, ZNF776, ZNF552, ZNF587, ZNF418, ZNF8-ERVK3-1, ZNF8-DT, ZNF8, ZNF497, ENSG00000268230, ENSG00000269054, ZNF837, RPS5, MIR4754, MZF1, RPL23AP79, EIPR1, ID2, ID2-AS1, MBOAT2, ENSG00000290023,
ITGB1BP1, CPSF3, RRM2, PDIA6, LRATD1, DDX1, SMC6, GEN1, RHOB, ENSG00000290108, UBXN2A, DNAJC27, DNAJC27-AS1, CENPA, MPV17, SUPT7L, SLC4A1AP, FOSL2, YPEL5, DPY30, ENSG00000288937, STRN, CYP1B1, CYP1B1-AS1, HNRNPLL,
GALM, SRSF7, GEMIN6, PKDCC, PLEKHH2, PPM1B, ENSG00000273106, ENSG00000285542, SIX3, SIX3-AS1, AC093702.1, FBXO11, LOC100506235, CCDC88A, XPO1, FAM161A, ENSG00000289247, EHBP1, OTX1, MDH1, WDPCP, UGP2, ENSG00000289943, SERTAD2, ACTR2,
ENSG00000273763, SPRED2, MEIS1, ETAA1, LINC01829, AC016700.3, PAIP2B, SFXN5, PRADC1, CCT7, STAMBP, WBP1, DNAH6, AC022210.2, AC062037.3, IMMT, AC009309.1, KDM3A, CD8A, RNU2-63P, LOC105374852, EIF2AK3, EIF2AK3-DT, STARD7, ENSG00000204685,
ACTR1B, LOC124900516, MGAT4A, IL1R1, POU3F3, AC018730.1, LIMS1, BCL2L11, AC017002.6, ZC3H6, CKAP2L, PAX8, ACTR3, AC110769.2, ACTR3-AS1, R3HDM1, ZRANB3, RND3, RIF1, ARL6IP6, PRPF40A, BAZ2B, BAZ2B-AS1, MARCHF7, AC009961.1,
TANK, ENSG00000224467, CERS6, SP3, ENSG00000289296, HNRNPA3, AC079305.3, MIR4444-1, AGPS, NFE2L2, AGPS-DT, NEMP2, NEMP2-DT, HSPD1, MOB4, SPATS2L, CFLAR, ALS2, BMPR2, AC064836.3, ICA1L, CREB1, ENSG00000223725, METTL21A, AC083900.1,
AAMP, PNKD, TMBIM1, BCS1L, ZNF142, CNPPD1, ENSG00000290093, ANKZF1, ATG9A, DNAJB2, CHPF, TMEM198, STK11IP, PSMD1, PTMA, MIR1244-1, COPS7B, PDE6D, EIF4E2, TIGD1, MIR5001, HJURP, LRRFIP1, UBE2F, UBE2F-SCLY,
ILKAP, PER2, ENSG00000283635, HDAC4, ANKMY1, MTERF4, ENSG00000289253, PPP1R7, PASK, FKBP1A, ENSG00000274322, MIR6869, UBOX5, FASTKD5, MACROD2, RRBP1, DTD1, NAA20, PYGB, GINS1, NANP, ZNF337-AS1, ID1, ENSG00000289875, BCL2L1,
PXMP4, AHCY, RBM39, ENSG00000289872, PHF20, SCAND1, MROH8, RPN2, SRC, SNHG17, PLCG1, PLCG1-AS1, CHD6, TTPAL, SDC4, UBE2C, ACOT8, ZSWIM3, ZSWIM1, CTSA, NEURL2, PCIF1, ELMO2, CSE1L, CSE1L-DT,
KCNB1, CEBPB-AS1, ADNP, ADNP-AS1, MIR4756, GNAS, ATP5F1E, ENSG00000289837, TAF4, LOC105372705, ENSG00000130703, ADRM1, TNFRSF6B, UCKL1, MIR99AHG, HEMK2, LTN1, TIAM1, TIAM1-AS1, LOC101928107, ITSN1, CRYZL1, RCAN1, ENSG00000288711, DYRK1A,
AP001437.1, AP001437.2, ZBTB21, ZNF295-AS1, PKNOX1, PDXK, AP001053.1, CFAP410, AP001062.2, UBE2G2, ENSG00000236519, ADARB1, SSR4P1, ENSG00000288885, C21orf58, UFD1-AS1, C22orf39, ARVCF, TANGO2, MAPK1, GNAZ, RSPH14, RAB36, SGSM1, CHEK2,
HSCB, KREMEN1, NF2, TBC1D10A, TOM1, AL008635.1, Z82244.2, RBFOX2, MYH9, PDXP-DT, PDXP, ANKRD54, MIR658, GTPBP1, SUN2, DNAL4, RPL3, SNORD43, RPS19BP1, TNRC6B, ENSG00000261202, MRTFA, RBX1, ACO2, TOB2,
ENSG00000289841, CENPM, SMDT1, POLDIP3, Z93241.1, RNU12, PACSIN2, ATXN10, TBC1D22A, TRCR1, TRABD, TUBGCP6, ENSG00000288871, LOC124906209, BHLHE40, BHLHE40-AS1, ARL8B, SETD5, THUMPD3-AS1, RPUSD3, XPC, LSM3, NR2C2, FGD5-AS1, RBSN,
ENSG00000289750, HACL1, BTD, TOP2B, MIR4442, TGFBR2, UBP1, MLH1, EPM2AIP1, LRRFIP2, ENSG00000290046, OXSR1, CSRNP1, AC092053.2, VIPR1, ANO10, SETD2, ENSG00000227398, CDC25A, COL7A1, QRICH1, ENSG00000290315, IP6K1, HYAL3, NAA80,
C3orf18, NISCH, UQCC5, RFT1, PRICKLE2, FOXP1, CGGBP1, ZNF654, LOC128031834, ARL13B, PROS1, TRMT10C, ZBTB11, ZBTB11-AS1, RPL24, ENSG00000244119, NXPE3, BBX, PHLDB2, AC117509.1, ABHD10, USF3, GSK3B, GSK3B-DT, TPRA1,
PODXL2, ENSG00000285600, DNAJC13, NCK1, NCK1-DT, COPB2, COPB2-DT, SLC25A36, CHST2, HLTF, HLTF-AS1, SERP1, EIF2A, CCNL1, NMD3, RPL22L1, ZMAT3, ACTL6A, TMEM41A, TMEM41A-DT, ETV5, DNAJB11, TBCCD1, EIF4A2, SNORD2,
AC112907.3, ENSG00000289385, HES1, ENSG00000214145, LINC01972, LINC01968, TNK2, ENSG00000224614, ENSG00000289747, PCYT1A, DYNLT2B, TM4SF19-AS1, ENSG00000272741, DRC9, RPL35A, ZNF718, ZNF141, ENSG00000248564, ENSG00000251535, AC079140.6, ZNF721, ABCA11P, AC139887.1, SLC75A1, ENSG00000249673,
HTT, HTT-AS, WFS1, KIAA0232, WDR1, NKX3-2, ENSG00000250634, LCORL, RHOH, ATP10D, ENSG00000286294, DCUN1D4, AC104066.4, RASSF6, G3BP2, NUP54, ENSG00000286074, CCNG2, CNOT6L, ENSG00000289379, ENSG00000284516, COPS4, MAPK10, PTPN13, NUDT9,
PPM1K, PPM1K-DT, HERC3, PPP3CA, PPP3CA-DT, UBE2D3, ENSG00000246560, GSTCD, INTS12, SNHG8, SNORA24, BBS12, ENSG00000224786, SPRY1, PCDH10, PCDH10-DT, SLC7A11, ELF2, ENSG00000145391, AC112236.2, LSM6, SLC10A7, ENSG00000288998, NR3C2, PLRG1,
RAPGEF2, FSTL5, MSMO1, CLCN3, HMGB2, ENSG00000288728, FBXO8, CEP44, HPGD, ENSG00000251584, GLRA3, TRAPPC11, RWDD4, SNX25, LRP2BP, ANKRD37, AC122719.3, ENSG00000188002, SDHAP3, MRPL36, ICE1, ICE1-DT, ROPN1L, ENSG00000250600, OTULINL,
OTULIN, OTULIN-DT, FBXL7, ZNF622, ENSG00000289112, PRDM9, C5orf22, DROSHA, SLC1A3-AS1, RICTOR, ENSG00000289196, TTC33, FBXO4, ENSG00000177738, ZBTB35, PLK2, CWC27, ERBIN, ENSG00000269961, HMGCR, AC008897.2, AC026726.1, CETN3, CETN3-AS1, AC123595.1,
AC123595.2, ARRDC3-AS1, MIR2277, ENSG00000287180, ERAP1, AC009126.1, LNPEP, RGMB, RGMB-AS1, CHD1, LOC100289230, GIN1, PPIP5K2, FBXL17, ENSG00000286503, FEM1C, DMXL1, ENSG00000249494, MARCHF3, SLC12A2, SLC12A2-DT, AFF4, AFF4-DT, VDAC1, AC008608.2,
JADE2, SAR1B, SEC24A, PCBD2, ENSG00000279799, HNRNPA0, CDC23, CDC25C, SIL1, PURA, ANKHD1, ANKHD1-DT, ANKHD1-EIF4EBP3, EIF4EBP3, TAF7, ENSG00000288095, NR3C1, RBM27, RBM27-POU4F3, TCERG1, SLC26A2, SYNPO, DCTN4, ATOX1, G3BP1,
LOC100652758, LARP1, HAVCR2, MED7, PTTG1, PANK3, DUSP1, LOC105377730, CREBRF, SNCB, EIF4E1B, LMAN2, ENSG00000246334, HNRNPAB, ENSG00000289390, HNRNPH1, CANX, MAPK9, MAPK9-DT, GFPT2, CNOT6, ZFP62, BLOC1S5, BLOC1S5-TXNDC5, NEDD9,
JARID2, ENSG00000271888, MYLIP, E2F3, ENSG00000289981, LOC105374971, H1-2, H4C3, H2BC5, ENSG00000289117, ENSG00000291338, ENSG00000216331, H2AC9P, H1-3, H2BC11, POM121L2, H2AC13, H3C10, H2BC17, H2AC17, ZSCAN16, MDC1, TUBB, ENSG00000272273, IER3,
CLIC1, MSH5, MSH5-SAPCD1, VWA7, HSPA1A, HSPA1L, ENSG00000289829, HSPA1B, SKIC2, NELFE, WHR1, DXO, AGPAT1, RNF5, LINC03219, ENSG00000289559, BRD2, AL645941.1, AL645941.3, NUDT3, FKBP5, SRPK1, BRPF3, ENSG00000246982, C6orf89,
NFYA, OARD1, TFEB, TOMM6, BICRAL, KLHDC3, MEA1, CUL7, VEGFA, AL136131.3, MIR4647, AARS2, MCM3, EFHC1, PAQR8, DST, ENSG00000231441, BEND6, KHDRBS2, PTP4A1, AL135905.1, LOC128125822, EEF1A1, SENP6, HMGN3,
HMGN3-AS1, TBX18, AKIRIN2, EPHA7, ENSG00000289081, UFL1, ENSG00000233797, PNISR, ENSG00000228506, ENSG00000287044, AMD1, REV3L, TRAF3IP2-AS1, FYN, FYN-DT, LINC02518, RWDD1, ENSG00000289304, MAN1A1, AL078600.1, STX7, TBPL1, LOC128092253, MTFR2, TNFAIP3,
ENSG00000237499, UTRN, ENSG00000236591, ARID1B, MRPL18, TCP1, MAP3K4, MAP3K4-AS1, ENSG00000270419, QKI, ENSG00000226445, ERMARD, DYNLT2, PSMB1, AC072054.1, TNRC18, ENSG00000290091, AC006483.2, USP42, ZDHHC4, RPA3, UMAD1, ENSG00000283549, GLCCI1, PHF14,
ARL4A, SP4, ENSG00000290069, HYCC1, IGF2BP3, PALS2, ENSG00000290106, HIBADH, FKBP14, ZNRF2, LSM5, STARD3NL, CDK13, ENSG00000259826, DBNL, ENSG00000288746, AC017116.1, PGAM2, POLD2, OGDH, H2AZ2, UPP1, LANCL2, ZNF713, ENSG00000249773,
ZNF680, ZNF107, ZNF138, ERV3-1, ZNF92, KCTD7, ENSG00000284461, SBDS, TYW1, TYW1B, BUD23, DNAJC30, HIP1, YWHAG, RSBN1L, APTR, PHTF2, TMEM60, FZD1, CYP51A1, CYP51A1-AS1, LMTK2, BRI3, PTCD1, CPSF4,
ZNF789, TRIM4, ZKSCAN1, MCM7, AP4M1, LAMTOR4, ENSG00000288976, ZCWPW1, MEPCE, PPP1R35, PPP1R35-AS1, AC092849.2, AGFG2, LRCH4, FBXO24, MUC12-AS1, DNAJC2, PSMC2, HBP1, PNPLA8, SAMTOR, TES, ENSG00000279086, CAPZA2, ING3,
POT1, ENSG00000224897, ZNF800, LINC-PINT, MKLN1, CHCHD3, RNU6-92P, AKR1B15, STMP1, CREB3L2, LUC7L2, AC083880.1, NDUFB2, NDUFB2-AS1, PDIA4, ZNF786, ATP6V0E2, ATP6V0E2-AS1, ZNF775, ABCB8, CHPF2, DYNC2I1, ERICH1, CLN8, CLN8-AS1,
KBTBD11-OT1, MCPH1, MCPH1-DT, AGPAT5, ENSG00000249898, LONRF1, RHOBTB2-AS1, TNFRSF10B, TNFRSF10B-AS1, TNFRSF10D, ENTPD4, ENSG00000253390, KCTD9, CDCA2, BNIP3L, SDAD1P1, TRIM35, PTK2B, RAB11FIP1, EIF4EBP1, LETM2, LINC03042, ADAM9, TM2D2, AP3M2,
AC103724.3, HGSNAT, TCEA1, CHCHD7, PLAG1, ASPH, MIR4470, MTFR1, ENSG00000245910, TRAM1, LACTB2-AS1, LACTB2, XKR9, ENSG00000285579, ELOC, TMEM70, PEX2, ENSG00000288756, HEY1, LINC01607, ZBTB10, AC009812.1, NBN, TRIQK, FSBP,
NDUFAF6, CCNE2, POLR2K, RNF19A, YWHAZ, NACA4P, AP001208.1, KLF10, ENSG00000253669, ENSG00000289653, SLC25A32, DCAF13, OXR1, EIF3H, UTP23, MED30, DERL1, RNF139, RNF139-DT, SQLE, SQLE-DT, TRIB1, MYC, PVT1, MAFA,
EEF1D, TIGD5, PLEC, SHARPIN, MAF1, MROH1, MIR6848, ZNF34, KANK1, SMARCA2, RFX3, ENSG00000232104, ENSG00000288963, LINC02851, KDM4C, CCDC171, RPS6, ELAVL2, AL161628.1, C9orf72, APTX, NUDT2, KIF24, GALT, ENSG00000258728,
IL11RA, DNAJB5, DNAJB5-DT, VCP, PIGO, PIGO-AS1, ATOSB, TPM2, AL133410.2, ZBTB5, TOMM5, ENSG00000256966, SLC25A51, APBA1, AL162412.1, ZFAND5, ENSG00000288865, PSAT1, TLE4, TLE1, TLE1-DT, HNRNPK, RMI1, NAA35, TUT7,
CKS2, SECISBP2, NFIL3, IARS1, CENPP, NOL8, BICD2, MIRLET7A1HG, ZNF367, ZNF510, TBC1D2, SEC61B, ALG2, AL359710.1, NR4A3, MSANTD3, RNF20, PGAP4, ABCA1, AL359182.1, SLC44A1, CTNNAL1, DNAJC25, DNAJC25-GNG10, LRRC37A5P,
INIP, PRPF4, CDC26, TRIM32, ASTN2, MEGF9, CNTRL, RBM18, MRRF, MIR181A2HG, SCAI, PPP6C, HSPA5, HSPA5-DT, PBX3, ENSG00000229582, ZBTB43, SH2D3C, DPM2, SLC25A25, NAIF1, ENSG00000234771, TBC1D13, MIGA2, PTPA,
AL161785.2, IER5L, UBE2V1P4, C9orf78, USP20, LINC02846, SNHG7, PHPT1, ENSG00000288873, TRAF2, MIR4479, TUBB4B, EHMT1, MT-TT, MT-TP, GTPBP6, ANOS1, TBL1X, HCCS, HCCS-DT, MSL3, TMSB4X, ACOT9, SAT1, SAT1-DT,
LOC127933115, ZFX, ZFX-AS1, DDX3X, ENSG00000288759, ELK1, UXT, UXT-AS1, ZNF630, AC244636.3, OTUD5, RNU6-722P, ENSG00000288908, WDR45, ENSG00000288053, PLP2, TSPYL2, KANTR, AL591212.1, SMC1A, RIBC1, HUWE1, GNL3L, VCF2, ARHGEF9,
LOC128031833, AMER1, AL356317.2, PJA1, EDA, SNX12, ZMYM3, NONO, NAP1L2, UPRT, APOOL, ARMCX5, ARMCX5-GPRASP2, COL4A6, RPL39, LOC107985694, RNF113A, NDUFA1, STAG2, ENSG00000232412, MOSPD1, RBMX, TREX2, HAUS7, IDH3G,
SSR4, MECP2, EMD, RPL10, AC245140.2, IKBKG, VBP1, LINC02593, KLHL17, AL645608.1, LOC100288175, LINC01342, SDF4, B3GALT6, AL162741.1, UBE2J2, ACAP3, PUSL1, TAS1R3, CCNL2, MRPL20, ATAD3A, MIB2, AL691432.2, ENSG00000269737,
GNB1, GNB1-DT, PRKCZ-AS1, SKI, PANK4, TNFRSF14, ENSG00000238164, MMEL1, AL590438.1, ENSG00000287828, TPRG1L, AL513320.1, C1orf174, LINC01134, GPR153, ACOT7, AL031848.2, THAP3, VAMP3, ENSG00000270330, PARK7, ERRFI1, ENSG00000238290, RERE, RNU6-304P,
ENSG00000290109, SLC2A5, GPR157, ENSG00000289914, H6PD, SLC25A33, PIK3CD-AS1, PIK3CD, CTNNBIP1, LZIC, NMNAT1, AL357140.2, TMEM274P, AL139424.3, CENPS, CENPS-CORT, AL139424.1, PEX14, ENSG00000272078, TARDBP, EXOSC10, ENSG00000230337, MAD2L2, C1orf167-AS1, KIAA2013,
RNU6-777P, TNFRSF1B, MIR7846, AC254633.1, PRDM2, KAZN, EFHD2, LOC124903852, CASP9, DDI2, SPEN, SPEN-AS1, ZBTB17, FAM131C, SZRD1, ENSG00000285853, NBPF1, ENSG00000186301, CROCCP2, BX284668.6, ENSG00000290122, SDHB, ALDH4A1, MICOS10, ENSG00000158747,
MICOS10-DT, ENSG00000270136, OTUD3, PLA2G5, ENSG00000226664, MUL1, DDOST, SH2D5, AL663074.1, ENSG00000236936, ECE1-AS1, LINC00339, LINC01635, ENSG00000289694, ENSG00000285794, CDC42, ENSG00000285752, MIR4418, ZBTB40, MIR6127, ID3, RPL11, ELOA-AS1, ENSG00000289835, AL590609.3,
CNR2, PNRC2, SRSF10, SRRM1, AL445648.1, AL445471.2, SYF2, AL031432.4, ENSG00000284657, RSRP1, AL031432.3, ENSG00000261349, ENSG00000259984, TMEM50A, MTFR1L, AL020996.1, PAFAH2, ZNF593, C1orf232, DHDDS, ENSG00000224129, RPS6KA1, ARID1A, ENSG00000290006, AL512408.1,
PIGV, ZDHHC18, TRNP1, WDTC1, ENSG00000224311, TMEM222, AHDC1, FGR, FAM76A, AL020997.5, THEMIS2, RPA2, XKR8, AL512288.1, ATP5IF1, ENSG00000290123, AL353622.2, SESN2, RCC1, SNORD99, SNORA44, AL360012.1, RNU11, MECR, MATN1-AS1,
AL137857.1, PUM1, AL354919.2, SPOCD1, PTP4A2, LOC128031832, HDAC1, TSSK3, FAM229A, ENSG00000254553, ZBTB8B, SYNC, AC114489.1, S100PBP, YARS1, FNDC5, AK2, ZNF362, SMIM12, DLGAP3, ZMYM1, SFPQ, CLSPN, AL139286.2, THRAP3,
EVA1B, STK40, ZC3H12A, LITATS1, MIR6732, CDCA8, YRDC, MIR3659, ENSG00000238063, AL354702.2, RRAGC, RRAGC-DT, MYCBP, MACF1, HPCAL4, RLF, ZMPSTE24, ENSG00000259943, ENSG00000213172, SMAP2, ZNF684, CITED4, ENSG00000204060, FOXO6-AS1, ENSG00000287587,
FOXJ3, ZMYND12, PPCS, CCDC30, ZNF691, ATP6V0CP4, SLC2A1, SLC2A1-DT, MIR6733, MED8, SZT2, HYI, HYI-AS1, IPO13, ENSG00000288573, ATP6V0B, ENSG00000285649, CCDC24, SLC6A9, LOC107984948, ERI3, RNU5D-1, KIF2C, DYNLT4, BTBD19,
ENSG00000290041, TESK2, ENSG00000288208, NASP, ENSG00000289407, GPBP1L1, TMEM69, KLHL27, PIK3R3, LRRC41, UQCRH, NSUN4, EFCAB14, CYP4A44P, ELAVL4, CDKN2C, FAF1, ENSG00000290102, RNF11, EPS15-AS1, NRDC, RNA5SP48, BTF3L4, CC2D1B, AL513218.2
